Organism: Rattus norvegicus
Source: miEAA, GO Annotations indirect mature

microRNAs (18):
- rno-let-7a-5p
- rno-let-7b-5p
- rno-let-7e-5p
- rno-miR-133a-3p
- rno-miR-133a-5p
- rno-miR-139-5p
- rno-miR-204-5p
- rno-miR-21-5p
- rno-miR-290
- rno-miR-293-5p
- rno-miR-29c-3p
- rno-miR-320-3p
- rno-miR-338-3p
- rno-miR-34a-5p
- rno-miR-378a-3p
- rno-miR-382-5p
- rno-miR-485-5p
- rno-miR-98-5p

microRNA set: actin filament binding (GO:0051015)
